RPL7
Homo sapiens, Enrichr library huMAP

Set type: proteins that physically interact with the named protein or belong to its complex
Resource: http://proteincomplexes.org/

Genes (50):
DDX47, EBNA1BP2, FAU, G3BP1, HNRNPU, IGF2BP3, MTHFD1, NOLC1, NPM3, PES1, RIOX2, RPF2, RPL10, RPL11, RPL13, RPL14, RPL21, RPL22, RPL26L1, RPL27, RPL27A, RPL3, RPL30, RPL34, RPL36AL,
RPL37, RPL39, RPL3L, RPL6, RPLP2, RPS15, RPS15A, RPS17, RPS20, RPS25, RPS27, RPS27A, RPS3, RPS3A, RPS4X, RPS5, RPS7, RPS8, RPS9, RRBP1, SND1, TSR1, TUFM, YBX1, ZNF622
